Disease: Hodgkin lymphoma, lymphocyte depletion
Species: Homo sapiens
Database: DisGeNET, curated associations
UMLS: C0152267
Class: Neoplastic Process

Associated genes (13):
- TNFRSF8 (TNF receptor superfamily member 8): score 0.30; CTD; 2 papers
- CSF3 (colony stimulating factor 3): score 0.30; CTD; 1 papers
- GATA3 (GATA binding protein 3): score 0.30; CTD; 1 papers
- GSTP1 (glutathione S-transferase pi 1): score 0.30; CTD; 1 papers
- IFNA2 (interferon alpha 2): score 0.30; CTD; 1 papers
- NFKBIA (NFKB inhibitor alpha): score 0.30; CTD; 1 papers
- PTPN1 (protein tyrosine phosphatase non-receptor type 1): score 0.30; CTD; 1 papers
- PVT1 (Pvt1 oncogene): score 0.30; CTD; 1 papers
- REL (REL proto-oncogene, NF-kB subunit): score 0.30; CTD; 1 papers
- CFLAR (CASP8 and FADD like apoptosis regulator): score 0.30; CTD; 1 papers
- MTHFD2 (methylenetetrahydrofolate dehydrogenase (NADP+ dependent) 2, methenyltetrahydrofolate cyclohydrolase): score 0.30; CTD; 1 papers
- UGT1A1 (UDP glucuronosyltransferase family 1 member A1): score 0.30; CTD; 1 papers
- KLHDC8B (kelch domain containing 8B): score 0.30; CTD; 0 papers
